Agenesis of the anterior commissure
Homo sapiens, Human Phenotype Ontology gene annotations

Absence of the anterior commissure.

Identifier: HP:0030302
Parent terms: is a Abnormality of the anterior commissure

Genes with this phenotype in their diseases (2):
- ACBD6 (acyl-CoA binding domain containing 6): neurodevelopmental disorder with progressive movement abnormalities (OMIM:620785, 4/45)
- TUBB3 (tubulin beta 3 class III): Cortical dysgenesis with pontocerebellar hypoplasia due to TUBB3 mutation (ORPHA:300570, occasional)
